# SET-2

Organism: Homo sapiens
Source: Harmonizome dataset Klijn et al., Nat. Biotechnol., 2015 Cell Line Gene Expression Profiles
Set type: cell line
Association: gene-cell line associations by differential expression of gene across cell lines
Measurement: gene expression by RNA-seq

Acute myeloid leukemia cell line. Human essential thrombocythemia cell line; established from the peripheral blood of a 71-year-old woman with essential thrombocythemia at megakaryoblastic leukemic transformation. (BRENDA Tissue and Enzyme Source Ontology, BTO_0004766)

High expression (1623):
PWP2, RRP1, SLC4A1, ERMAP, ZFPM1, TRAPPC10, GP1BA, UROD, SLX9, HMGN1, DYRK1A, U2AF1, SLC12A6, LDB1, ATP7B, CTNNBL1, BRWD1, SPATC1L, FXN, RYR3, KLHL18, AMMECR1, TANC1, PSMB2, ZNF225,
MCM3AP, LSS, RREB1, GATD3, PFKL, STK40, SLC19A1, MTHFR, PCNT, USP15, AGER, ZMYM6, APOC1, SOS1-IT1, CCDC17, RNF123, VPS26C, NLRC5, HDAC7, STAT5A, ARMC8, VN1R1, AGPAT3, CFAP410, UBE2G2,
FAM117A, GPBP1L1, PSMG1, SETD4, SSBP3, ST3GAL2, PIEZO1, MPIG6B, WDR4, DENND10, SON, MINPP1, APOE, ZKSCAN3, SUMO3, NARF-IT1, MCM3AP-AS1, ACSBG1, SMIM12, SLA2, MORC3, PKLR, PDE6G, MRPS15, UBR3,
ULK3, JAK2, NDUFV3, GOSR2, DIPK1B, ANK1, HERC2P2, RIF1, DIP2A, USP24, ZNF224, TGFB1, SFPQ, SHANK3, RHCE, WASH2P, TIMM8A, BLVRB, RGS9BP, FAM89A, RILP, RAB6B, ITGA2B, MIR1182, SOS1,
THRAP3, GNL2, VASP, ZNF426, TUBB1, PLCXD1, FECH, CAPRIN2, UBAC1, ANKLE1, RRP1B, ZNF559, EFCAB12, SNIP1, ZNF266, FERMT3, PPOX, ZNF518A, TNFRSF25, RIPOR3, HERC2P9, GP6, MYLK4, PLA2G6, ITGAM,
EPOR, MPL, DCAF15, SLC25A37, ZNF284, PISD, RCL1, KIAA1586, LOC100128130, SF3A3, AGO3, MRPL37, LOC100379224, ANKRD27, NARF, YOD1, UBE2L6, ZNF559-ZNF177, TFRC, CLASRP, PIK3CB, INPP5B, LOC100289580, STXBP2, ZNF234,
GAB3, MOB1B, STRADB, SLC2A4, USP48, ZNF772, TRIM28, ELOVL6, PSTPIP2, CLSPN, ZNF177, MT-TS2, CLIC2, KDM8, GABBR1, WDR59, PRR12, RYBP, CTSW, APOL4, AMHR2, STAB1, SETD1A, UTP11, MARCHF2,
PRP4K, CA5BP1, TIGD7, XAB2, AK8, TIMM44, KANSL2, AKAP8L, MIGA2, ETS2, FHL3, DNAJC28, NFE2, WASHC1, INAFM1, ZDHHC17, HK1, SCAF4, KLHDC8B, ZNF614, ELAVL1, STAT4, HMBS, SNRNP70, MFNG,
STAT1, FN3K, NR1H2, DENND10P1, SNORD94, LOC100507412, CALM3, ZMYND8, SEMA4C, ZNF526, RFX7, MT-TL2, ZC3H4, SLC18A2, GATA2, ZMYM4, ADCY7, ZNF274, ALAD, ZNF671, TRAPPC6B, PRKX, C1orf50, HERC1, LCA5,
LEPR, RSKR, DMTN, TIGD1, TET3, GPT, HECTD3, CFAP210, CLCN6, FGFBP3, DDI2, GART, MOB3C, MARCHF8, LCOR, GCGR, TFR2, TTC13, MAP2K7, NLRC3, SGMS1, SPTB, HYAL3, MEAF6, TNFSF13B,
PNN, PPP2R2D, ZNF320, MAN2A2, RPS15AP10, ZNF670, HLTF, KEAP1, ESYT1, ZNF317, MYB, LOC100506472, KSR1, ZNF154, RFESD, ALDH16A1, SF3A1, VPS37B, NHLRC4, WRN, HBS1L, NSUN4, AREL1, BMP2K, SVBP,
ZNF850, TMEM91, ABCB10, CROCCP2, MRPL16, POLR2A, NOL4L, PLCH1, FAM171A1, EMID1, UBR4, QRICH1, FUT1, ZBTB11, CCDC57, ZNF557, STON2, ZNF132, EIF3A, ZSCAN22, TAP1, ZNF417, CYB5R5, ZNF701, INTS6L,
SCARF1, AIRIM, PAXBP1, ICAM5, CDK11A, ZNF134, CASTOR1, FCER1G, DNAJC9, ZNF792, ABHD16A, GET1, NASP, KMT5A, MIR4722, ZNF616, GAD1, CZIB, LOC100507634, RNF166, INO80C, LYL1, ZNF778, RFX1, UTP14C,
ATP6V0A2, OGFOD2, MTMR3, GTPBP1, NPPA-AS1, PIGQ, PPP1R13B, ZNF419, BOLA3-DT, RBM25, PICALM, TP53RK, ABCC4, GAS2L1, TBC1D12, NLK, LYAR, RCC2, LRRC41, PPT2, ZNF700, ZRANB2-AS1, ZNF17, ALG11, SYNGAP1,
ZNF302, MKNK1, ZNF8, SELENOO, RAD52, JARID2, TXN2, MKNK1-AS1, LOC100652972, CMPK1, LUC7L, SLC39A8, MTF1, NKTR, CDK11B, HMBOX1, STXBP5, ZNF223, SPIN4, EPS15, C21orf58, C1orf122, ZNF439, LDLRAD4, CDAN1,
ZNF574, LATS1, EGFL7, PFN1, PCP2, CISH, NAALAD2, CPOX, HSPA12B, FIZ1, PABIR1, SEC14L1P1, FADS2, RHEBL1, MTSS1, NFATC3, PI4KAP2, MPP1, PLCB2, NCOA1, OSBPL8, ATPAF1, FRAT1, MYO1H, MDN1,
CDCA8, SLC25A15, ZMYM1, PHF7, HYCC2, PPIEL, ZNF776, ADM5, RAVER1, ZNF175, ACSM3, SMIM5, BAP1, EGLN2, TMEM14B, ZNF692, B3GNT2, DOCK11, STAT5B, CCDC162P, LOC100506486, PIKFYVE, NPRL3, SRSF11, ZNF691,
SNAPC2, CRPPA, TPTE2P5, CRACD, ZNF181, KLRG1, MAPK14, ZNF420, ZMYM3, BCL6B, ZNF222, LTB4R2, RAB11B, YRDC, ZGLP1, PEAR1, ZNF529, TRAF5, ASCC2, KRI1, ZNF385A, CARD8, AKAP19, PPIH, AGO1,
TIMM29, ZFP69, ZNF416, LOC100133331, CPT1B, CD164, CMIP, CCDC61, FKBP8, ZNF200, RAB4B-EGLN2, INKA1, RAG2, CHFR, ZDHHC14, ANGPT2, ZNF844, PPT2-EGFL8, KMT2D, PRPF39, ZNF609, MT-TH, ANKRD17, CLCN4, ZRSR2,
LRRC70, ITGB1BP2, NME9, MED12, TGFBRAP1, ORC4, ZNF197, MIR621, TRIB2, TMEM69, ZNF414, ERI2, LOC389906, GGA1, MICALL2, LOC284837, MSN, KCND1, ZSCAN9, FBXO7, MORC2, ZNF649, USPL1, OFD1, CFP,
CDKL1, HIPK1, PDZD8, ZNF93, ACACB, RHOG, ZNF83, MAX, MYSM1, FLCN, RRN3, ZNF155, ADCY10, PIGY, ZNF551, ZNF578, LTN1, SIRAL2, TMEM88, TPM3P9, HHEX, CAT, LINC01128, E2F4, ZNF808,
PRR29, PI4KAP1, STAR, ZNF585B, LOC283887, TPST2, EIF4ENIF1, PPP1R12A, SLC25A34, ZNF100, ODAD4, STXBP5-AS1, FTCD, APOBEC3C, AGAP6, ZNF440, HERC2, ENG, UBA7, CD4, FBXL12, RASGRP4, ZNF846, ZNF500, C1orf216,
LOC100506321, GMFG, CD82, SCART1, NBEAL2, ODAD1, MAPK8IP3, PPP3R1, TMPPE, PRKD2, APOBR, B2M, ASH2L, ETV2, DNMT3B, TOP2B, LOC100288069, LOC100506014, NAA80, DHRS13, SH3BGRL, RUNX1, ZNF558, KLF3-AS1, FAM229A,
CENPC, APOL3, NMI, YBEY, KCNK6, SLC35E2B, CHKB-CPT1B, CRBN, MIR1254-1, LOC100293044, MTA2, VANGL1, ZNF765, SLC37A1, ZNF845, SNORD23, PTPN7, PIM1, SLTM, RNF24, HTRA2, PATL2, ZNF613, GLRX5, TTC3,
MIDEAS, ZNF211, ZNF749, ZNF18, PHKA2, MSL3, ZNF888, LOC100505870, MYCBP, ZNF69, ZNF571-AS1, GJA9-MYCBP, RBM5-AS1, PRPF38A, PAN3-AS1, FDX2, FBXO46, SMARCAL1, REST, POFUT2, FES, MIR3176, FARSA, ETV6, SLC39A3,
TBC1D23, TP53BP2, JAK3, ZNF605, PML, COA7, LOC439994, SF3B3, ZNF814, EGFL8, MGAT3, HSH2D, KDM4C, ZFP36L2, SUPT20H, ZNF589, PIP4K2A, PYGM, CCDC71, ZNF563, DFFB, DNM2, LTK, NPL, PRDM15,
SEPHS2, CCNDBP1, UBR1, PRX, APOBEC3D, ZNF546, ZNF221, ARMH1, TNXB, PRICKLE1, NHEJ1, MYO1F, ZNF235, PNPLA6, MIR4517, SETD1B, TMEM217, OSBP2, TTC7B, CASP10, LINC00921, GEMIN7, RECQL5, CLK1, WRNIP1,
PKIG, LSM10, ZNF841, CA5B, GUCA1B, HNRNPH3, USP25, URB1, DENND4B, AGPAT4, SPIN2B, TYK2, MEX3B, PPHLN1, GRIK5, DEDD2, GMPR, CAPN11, SUGP2, GSE1, TRAPPC3, TEX2, PKDREJ, GDPD1, ZNF226,
HMGCS1, SARS2, PGBD4, DPY19L2P3, BTRC, ANAPC5, BCS1L, ZNF445, AUP1, ZNF816, STAT3, ZNRF2P2, ADPRS, ZNF70, PODNL1, MAP3K5, CHAF1B, RBM26, NEU3, ZMYND10, SLC25A42, LOC100506844, BCORL1, ZNF137P, SNORA48,
PTGDR2, LOC100507547, TMEM14C, TMC6, NUDT19, NUP62, CDK10, RAD54L, HNRNPUL1, HEATR5B, GIGYF2, TRMT44, ZNF573, VWCE, HMGB2, ZNF773, SENP7, LAT, PPIG, LOC81691, FAM78A, ANKRD23, UNC13D, NUTM2A-AS1, DOK1,
ZNF708, IL27RA, TMCC2, RCOR1, TOE1, SULT1A2, SART3, PARP9, METAP2, DMC1, SLC35E2A, PPAN, ZFTA, C1orf159, KCNH2, MTERF2, SNORD35B, LTC4S, LPAR5, SF3B1, TTC32, NCDN, CIC, KDM5C, RBM5,
ZNF461, RSRC2, FHOD1, PSMB8-AS1, YBX1, KMT2B, MGA, MT-TG, MIR1291, UHRF2, ZNF75A, E2F3, ORC1, ZNF480, USP32, NAA38, TRIT1, ZBTB49, NYNRIN, DGLUCY, ZNF684, ZNF227, AP2A1, RAB37, CHD9,
ZNF587, ANKRD12, PCID2, NRDC, CASS4, ZNF530, DNAJC6, BRD10, ARMC5, RASSF1, AFF1, LENG8, TEPSIN, DEPDC4, ZSCAN32, RAB11B-AS1, TBC1D10C, PAN3, HECTD4, PBX2, LOC100507395, MLXIP, ZNF567, TAB1, MYO1G,
DUSP19, ZNF562, CLDN20, TRIP12, LOC100288162, PEPD, ZNF615, TAF8, TCAP, PTOV1-AS1, HP11026, STK26, GLUL, PHKA2-AS1, PPP6R1, SETX, MED23, DDX12P, LOC100287015, CMAS, ESR2, WDR88, ZNF594, ZNF442, LOC100129924,
ISOC2, ZNF816-ZNF321P, ITGB7, SERPINF1, ZNF646, DCAF5, MCOLN1, ACAP1, INO80D, MUTYH, CCNJ, MARCHF1, LGALS9, CCDC66, NDUFAF1, BACH1, CDC42BPA, MYO15B, KDM5B, ADHFE1, EWSR1, CDKN2AIP, SEMA3F-AS1, MT-ATP8, NRIP2,
SOD1, ZNF324B, PROZ, ADAM1A, NEO1, LOC284009, RNR2, ARRB1, ZNF566, ACIN1, EPM2AIP1, TMC8, EMP3, GCN1, RANBP10, ZNF236, ZNF799, ZNF141, SNORA56, NUP153, LINC01011, ZNF383, TARBP1, GALNT1, THSD1,
GPATCH2L, CEP152, ATRIP, PARVB, AP4B1, C19orf47, PLEKHG1, KLHDC4, SYNJ1, RIC1, CRAMP1, RAC2, STOM, RAB8A, SMARCA4, ZFAND4, INTS6-AS1, ANP32A-IT1, MED24, GPSM3, JADE1, S100A4, ACSF3, COLQ, MIR4442,
ADAT2, CARD9, PAXBP1-AS1, TCF25, CHKB, MCM5, MED25, ZNF768, TBC1D24, TSSK3, NDUFS5, MIS18A, CHD5, UBTF, ABCB9, SLC13A3, PDE4A, SRSF5, ZNF350, BLOC1S3, MKS1, ESAM, TSC1, NFYC, HLA-A,
UQCRFS1, DICER1, ARHGDIB, ASXL2, KDM6A, SHKBP1, NHLH1, ZNF321P, OBI1, FAM8A1, CASP3, AURKC, RANBP6, GRTP1, LMBR1L, ZNF136, ZNF182, NPC1L1, TFAP2E, PPARA, PTCD3, ZNF585A, AFG3L1P, LOC653160, GFOD3P,
EEF2K, MLYCD, SNORA62, NECAP2, ASF1A, NR4A2, SELPLG, THEMIS2, LOC145783, APH1B, HLA-B, FCGRT, PRMT9, ZNF789, SHOX2, NCKAP1L, TMOD1, ZFP14, C6orf163, ZNF726, ZNF611, POLG, ZNF273, NMU, INTS9,
VRK3, HP1BP3, N4BP2L2-IT2, STIL, ZNF276, IL15RA, TTN, ZNF202, UROS, NLGN3, UQCRH, PUM3, ADD1, ERVK3-1, CCNT2, TGFBR3L, HIC2, EXO5, ZNF610, SERPINI1, LPCAT3, LOC90834, LRRC8D, ECH1, NUP98,
TBPL1, PTGS1, ZNF761, DNAAF3, KMT2A, ALOX12B, ABCA7, TTN-AS1, NUP43, RBP5, LINC00115, ERCC5, LOC642852, LOC729162, EP300, TRIM21, DNMT1, PRPF38B, SRRM2, RUVBL2, HCFC1, METTL22, SETD2, GAR1, LYN,
ZBTB11-AS1, AP4B1-AS1, MCF2L2, SIAH2, POLR1HASP, UPF2, LOC646778, LOC339666, PPAN-P2RY11, ATXN7, INTS5, METTL13, ZGRF1, GPR146, RRAGB, CDC14A, ISYNA1, SUFU, TEC, PSMD6-AS2, ZNF493, MRPS12, WDR75, ATXN2L, MRTFA,
TADA3, AHSA2P, ZNF174, LOC100128416, SNORD88B, URB1-DT, ATP2A3, MYC, MIR4292, HDAC6, SLX4, PRKAR2B, ZKSCAN4, GRWD1, POLD1, ZNF329, TNPO2, GSPT1, PGBD1, C10orf88, ZNF619, AARSD1, EIF2B1, NOTCH2NLA, FBXO31,
MAGOH, DDHD1, NUCB1, ZNF264, ZNF146, IRF2BP1, LOC100288778, CHEK2, VPS50, NPPA, GADD45GIP1, MACF1, PPIE, WARS1, POLR1H, ZNF527, SHBG, SLC9B1, HNRNPD, C8G, SLFNL1, YY1, RAPGEF2, TXLNG, CPQ,
STAM, ANGPTL6, RAD51AP1, MLLT10, YJU2B, KCNRG, NSUN6, BSDC1, LOC646762, ADARB1, LIG1, ZCCHC3, ITGAX, ANKAR, MAGI1, GAB1, CCDC12, CENPT, ZNF431, SLC11A1, SHLD2, LOC100507053, ATAD2B, HDAC10, CWC22,
CCNT1, PYCR2, GGA3, RBM12B, LOC100129361, LRTM3, TENT5C, TNIK, MT-TT, LRBA, WDR89, BAZ1A, AKAP17A, TEP1, TAMM41, INAFM2, SMAP2, MARF1, MED13L, TRMT1, OCLM, SP140L, BTN3A3, ZNF304, SEMA6C,
ZBTB9, CDK9, ARHGEF6, SPIN2A, HMGN5, PGBD2, DOK3, GPATCH11, LOC153684, NGLY1, MIR3916, SREBF1, GABPB1-AS1, INPP5E, C4B_2, WASHC2C, ZUP1, PLAG1, ZFC3H1, MYCBP2, IRF1, RIN3, C4A, SRSF2, ZNF451,
MT-ND4L, FKBP5, C4B, ARHGEF18, GCDH, CDK6, PARS2, PET100, MIIP, NUCB2, ICAM3, ILF3, LRRC75A, DCAF11, PRR5, RAP1B, MTND2P28, ZNF44, DCAF8, SPHK2, CNN1, AGAP2, DBP, BMP8A, ATF7IP,
ZKSCAN8P1, LMCD1, GTF3C6, SHPRH, ZNF112, MTHFSD, FBRS, POLE, LOC100130357, ALOX12, TIMM23B, SCAI, ZNF764, MTR, RCBTB1, ATP7A, UBB, MT-TR, SNORA2C, LCP1, STRIP1, TMEM86B, LOC100506473, OPA3, SEC22C,
SAMD14, AMT, C16orf95, MGST2, LOC100128164, FBXL19, DENND4A, TMEM35B, ZNF599, HEXD, WDR44, FUBP1, ITGAL, EXOSC8, NME4, TEX9, USP10, RINL, LOC286367, TUG1, GBP1, GABPA, SRRD, POGLUT1, CABIN1,
FAM193A, REV1, CDC25A, SLC2A1-DT, ZNF292, TFIP11, DTX3L, ZNF550, DHRS11, RSRP1, LRFN1, GTPBP6, ZNF433, COTL1, SH3BGR, NAA16, NIPSNAP3B, LAMA2, PLPP6, SMARCA2, ABHD5, CARD8-AS1, VPS13C, TBP, IFTAP,
SOCS2, EIF2B3, WAPL, CPNE5, TMEM150C, ATXN7L2, RENBP, USP34, TAF5, APEH, NKD2, HECTD1, ELF1, PROCA1, NBPF3, OAT, EPB41, GPATCH1, WHAMMP1, C1D, TLCD4-RWDD3, CBR4, NLRP9, PTPRCAP, SLC10A7,
MT-TF, TRIM13, CDC37L1, MSANTD4, MIR1226, ACTR2, ATG14, ZNF813, RPUSD4, ATAD5, CABP7, CSTF2T, HMGB1, GNRHR, TOMM40, SASS6, TET1, BIVM-ERCC5, MRAP, STAC3, ARGLU1, RBM6, CENPBD2P, CIDEB, KIAA0586,
WDR7, ITSN2, ZNF544, ZNF780A, MYH10, LOC100652894, PRMT2IP, ZSCAN12, DCK, CDC27, HNRNPM, PARP11, ZNF548, LOC100506634, SWT1, INTS2, SUPT5H, KCNAB3, TMEM242, PLD6, AFMID, UBE2F, ZNF443, C1RL-AS1, ZNF766,
PLAGL2, ANAPC1, EP400P1, PTCH2, ZNF45, KIDINS220, CCND3, SERPINB9, ATXN7L3, SBNO1, ZNF324, LOC643072, MORC2-AS1, ZNF607, MAP4K2, ZNF564, MPST, SUSD6, POLE2, HNRNPUL2, MAK, DDX17, LRRC34, FOXO4, NBPF14,
AP1B1, ESPN, ZNF830, LINC00987, HLA-C, PUDP, IGFLR1, CHAD, HACD1, FLOT2, COL2A1, PRPF40A, HEMK1, METTL17, N4BP2L2, ABHD18, RASIP1, ZNF37BP, DYRK4, JPH4, SPAST, KCNN4, FRYL, SLC66A2, GFI1,
SMARCAD1, CDIP1, NUDT4, SNHG11, N4BP2L1, NCOA2, GAPDHS, PPIP5K2, SIGLEC10, ZBTB45, TGS1, YIF1B, PLPPR3, HAUS5, FAM13A, CHML, PDCD4-AS1, MYLK3, DEF6, ZNF407, CCDC28B, ZNF584, ABCB7, ZBED1, TRIM5,
ARHGAP24, PCYT2, IBA57, ZNF628, EFCAB14, ARID3B, MBD5, IKZF5, ZNF678, CCDC157, ZSWIM3, GRK2, ERFE, RPAP1, EVA1B, BRD1, DSTYK, PCMT1, PRKACB, RPIA, TAF6L, TVP23C, ZNF283, NR2C2, CARINH,
TOP3B, BRAP, PPT1, SURF6, TRIM17, CD37, MCM3, L3MBTL3, GRB10, PDCD4, LOC399491, LOC642846, TOR2A, PHF6, HCST, HCG11, MRPL39, NFATC4, CCDC150, CUTALP, MT-TA, LOC100287049, SF1, U2SURP, TRIM78P,
RNF34, POLR3E, AMD1, ZNF253, ZNF91, LOC100129215, ZNRF1, RDH13, PRR3, HAUS3, ZNF620, SLC25A20, RPS6KL1, ZBTB46, CCDC154, SNORD14C, MFAP1, NSMCE4A, KCNIP2, TLCD4, EXOSC7, AMPD3, PSD4, MIR3653, RPS10P7,
ZNF296, PPIL3, CCDC14, CACNA1C, THOC2, UBE2Q2P1, RMDN2, MTF2, SLC22A23, LENG9, KCNK7, ZNF444, NEMF, AASDH, PCM1, OGT, OXSM, PIK3CA, USP20, TOPBP1, NFATC2, WASH3P, HIC1, YLPM1, HCG27,
HLA-G, IGF2BP1, CISD2, TPSG1, RBM39, HNRNPDL, HPS1, MATK, MBOAT2, AQR, MTMR14, TUT1, HNRNPL, SNORD125, EEFSEC, SENP1, MBD1, SNORD10, FUZ, LIG4, ARV1, LINC00174, SEPTIN6, JUND, ZNF571,
WIPF1, SLC9B2, SACM1L, RPUSD3, MIR4712, SPG7, EMILIN2, TPGS2, LINC01089, MED28, HPS6, MCM2, SNORA29, TBC1D4, TFDP2, CCDC9, ACBD6, PIGP, GSTM2, CYBRD1, NUP107, TNRC6B, DYNLT2, KBTBD8, FRAT2,
ABHD13, VAPA, NOSTRIN, ZFHX2, RBM12B-AS1, EHBP1L1, WBP1L, FGFR1OP2, ESCO1, PDE3B, TRIM33, LOC100132356, NFYC-AS1, ELAPOR2, TUBGCP3, ACADS, NPHP3-AS1, SNORD59A, MRPL4, SLC25A38, ZNF506, CREBBP, CACNA1I

Low expression (15):
MAPK9, SH2B2, ZNF774, HDHD5, KIAA1191, UBE2H, SGPL1, AP1S1, CCDC125, REEP5, GARNL3, SBF2-AS1, PLXDC1, LOC100505666, BOD1
